# PFN2

Organism: Homo sapiens
Source: miEAA, NPInter mature

microRNAs (152):
hsa-miR-1-3p, hsa-miR-100-5p, hsa-miR-103a-2-5p, hsa-miR-105-3p, hsa-miR-1184, hsa-miR-1200, hsa-miR-1202, hsa-miR-1206, hsa-miR-1227-3p, hsa-miR-1229-3p, hsa-miR-124-3p, hsa-miR-1244, hsa-miR-1252-5p, hsa-miR-1253, hsa-miR-1271-5p, hsa-miR-1283, hsa-miR-1287-5p, hsa-miR-1290, hsa-miR-1298-5p, hsa-miR-1301-3p, hsa-miR-130a-3p, hsa-miR-130b-3p, hsa-miR-132-3p, hsa-miR-1322, hsa-miR-140-3p,
hsa-miR-142-3p, hsa-miR-149-3p, hsa-miR-150-3p, hsa-miR-154-3p, hsa-miR-15b-3p, hsa-miR-181b-5p, hsa-miR-181d-5p, hsa-miR-183-3p, hsa-miR-187-3p, hsa-miR-18a-3p, hsa-miR-18b-3p, hsa-miR-1909-3p, hsa-miR-194-3p, hsa-miR-196a-3p, hsa-miR-19a-3p, hsa-miR-19b-1-5p, hsa-miR-19b-2-5p, hsa-miR-206, hsa-miR-20a-3p, hsa-miR-2113, hsa-miR-2114-3p, hsa-miR-212-3p, hsa-miR-216a-3p, hsa-miR-217-5p, hsa-miR-218-1-3p,
hsa-miR-223-3p, hsa-miR-25-3p, hsa-miR-28-3p, hsa-miR-296-3p, hsa-miR-301a-3p, hsa-miR-301b-3p, hsa-miR-302b-3p, hsa-miR-302c-3p, hsa-miR-302d-3p, hsa-miR-3065-3p, hsa-miR-3121-3p, hsa-miR-3133, hsa-miR-3138, hsa-miR-3163, hsa-miR-3167, hsa-miR-3180-3p, hsa-miR-3190-5p, hsa-miR-3196, hsa-miR-32-3p, hsa-miR-323a-3p, hsa-miR-331-3p, hsa-miR-338-3p, hsa-miR-33a-3p, hsa-miR-33b-3p, hsa-miR-340-3p,
hsa-miR-342-3p, hsa-miR-363-3p, hsa-miR-3666, hsa-miR-367-3p, hsa-miR-371a-3p, hsa-miR-373-3p, hsa-miR-409-3p, hsa-miR-421, hsa-miR-425-3p, hsa-miR-4254, hsa-miR-4269, hsa-miR-4277, hsa-miR-4295, hsa-miR-4311, hsa-miR-4315, hsa-miR-4324, hsa-miR-4325, hsa-miR-433-3p, hsa-miR-454-3p, hsa-miR-466, hsa-miR-488-3p, hsa-miR-489-3p, hsa-miR-506-3p, hsa-miR-509-3-5p, hsa-miR-509-3p,
hsa-miR-512-3p, hsa-miR-513b-5p, hsa-miR-515-3p, hsa-miR-516b-3p, hsa-miR-518a-3p, hsa-miR-518b, hsa-miR-518c-3p, hsa-miR-518d-3p, hsa-miR-518f-3p, hsa-miR-519a-3p, hsa-miR-519b-3p, hsa-miR-519c-3p, hsa-miR-519e-3p, hsa-miR-520d-3p, hsa-miR-520g-3p, hsa-miR-520h, hsa-miR-524-3p, hsa-miR-532-3p, hsa-miR-545-3p, hsa-miR-548b-3p, hsa-miR-548c-3p, hsa-miR-548n, hsa-miR-548t-5p, hsa-miR-548w, hsa-miR-5590-3p,
hsa-miR-578, hsa-miR-579-3p, hsa-miR-580-3p, hsa-miR-582-3p, hsa-miR-590-3p, hsa-miR-593-3p, hsa-miR-595, hsa-miR-605-5p, hsa-miR-606, hsa-miR-613, hsa-miR-633, hsa-miR-640, hsa-miR-648, hsa-miR-655-3p, hsa-miR-659-3p, hsa-miR-664a-3p, hsa-miR-7-2-3p, hsa-miR-744-3p, hsa-miR-765, hsa-miR-767-3p, hsa-miR-876-3p, hsa-miR-92a-1-5p, hsa-miR-92b-3p, hsa-miR-935, hsa-miR-938,
hsa-miR-944, hsa-miR-96-3p
